# idiopathic pulmonary fibrosis

Organism: Drosophila melanogaster
Source: Alliance of Genome Resources disease annotations
Evidence codes: IEA electronic annotation

A pulmonary fibrosis that is characterized by scarring of the lung characterized by stiffness in the lungs and makes it difficult to breathe.

Associated genes (35):
- Akt (Akt kinase): marker via orthology, IEA based on AKT1 (Hsa)
- btl (breathless): marker via orthology, IEA based on FGFR2 (Hsa)
- CG34355 (uncharacterized protein): marker via orthology, IEA based on THBD (Hsa)
- Cht10 (Chitinase 10): marker via orthology, IEA based on CHI3L1 (Hsa), CHIT1 (Hsa)
- Cht11 (Chitinase 11): marker via orthology, IEA based on CHIT1 (Hsa)
- Cht7 (Chitinase 7): marker via orthology, IEA based on CHI3L1 (Hsa), CHIT1 (Hsa)
- Cht8 (Chitinase 8): marker via orthology, IEA based on CHIT1 (Hsa)
- Cht9 (Chitinase 9): marker via orthology, IEA based on CHI3L1 (Hsa)
- Dad (Daughters against dpp): marker via orthology, IEA based on SMAD6 (Hsa)
- Ddr (Discoidin domain receptor): marker via orthology, IEA based on DDR1 (Hsa) | implicated via orthology, IEA based on Ddr1 (Rno)
- fs(1)h (female sterile (1) homeotic): implicated via orthology, IEA based on BRD4 (Hsa)
- G9a (G9a): implicated via orthology, IEA based on EHMT2 (Hsa)
- glob1 (globin 1): marker via orthology, IEA based on HBA1 (Hsa), HBA2 (Hsa), HBB (Hsa)
- Hr3 (Hormone receptor 3): marker via orthology, IEA based on RORA (Hsa)
- Hsc70-1 (Heat shock protein 70 cognate 1): implicated via orthology, IEA based on HSPA1A (Hsa), HSPA1B (Hsa)
- htl (heartless): marker via orthology, IEA based on FGFR2 (Hsa)
- Idgf1 (Imaginal disc growth factor 1): marker via orthology, IEA based on CHI3L1 (Hsa)
- Idgf2 (Imaginal disc growth factor 2): marker via orthology, IEA based on CHI3L1 (Hsa)
- Idgf3 (Imaginal disc growth factor 3): marker via orthology, IEA based on CHI3L1 (Hsa)
- Idgf4 (Imaginal disc growth factor 4): marker via orthology, IEA based on CHI3L1 (Hsa)
- Idgf5 (Imaginal disc growth factor 5): marker via orthology, IEA based on CHI3L1 (Hsa)
- Idgf6 (Imaginal disc growth factor 6): marker via orthology, IEA based on CHI3L1 (Hsa)
- kay (kayak): implicated via orthology, IEA based on Fosl2 (Mmu)
- knk (knickkopf): marker via orthology, IEA based on THBD (Hsa)
- Muc11A (Mucin 11A): marker via orthology, IEA based on MUC1 (Hsa)
- Muc12Ea (Mucin 12Ea): marker via orthology, IEA based on MUC1 (Hsa)
- Nedd4 (Nedd4): implicated via orthology, IEA based on Nedd4l (Mmu)
- nej (nejire): implicated via orthology, IEA based on Ep300 (Rno) | marker via orthology, IEA based on EP300 (Hsa)
- Parp1 (Poly-(ADP-ribose) polymerase 1): marker via orthology, IEA based on PARP1 (Hsa)
- Set2 (SET domain containing 2): implicated via orthology, IEA based on SETD2 (Hsa)
- smal (smoke alarm): marker via orthology, IEA based on DDR1 (Hsa) | implicated via orthology, IEA based on Ddr1 (Rno)
- Smox (Smad on X): marker via orthology, IEA based on SMAD2 (Hsa)
- Spn42Da (Serpin 42Da): marker via orthology, IEA based on SERPINE2 (Hsa)
- Spn43Ab (Serpin 43Ab): marker via orthology, IEA based on SERPINE2 (Hsa)
- tau (tau): implicated via orthology, IEA based on MAPT (Hsa)

Identifier: DOID:0050156
Synonyms: cryptogenic fibrosing alveolitis; familial idiopathic pulmonary fibrosis; fibrocystic pulmonary dysplasia; fibrocystic pulmonary dysplasias; Idiopathic Fibrosing Alveolitis, Chronic Form; idiopathic pulmonary fibroses
Parent terms: is a autosomal dominant disease; is a pulmonary fibrosis
